Organism: Homo sapiens
Source: Enrichr library Rummagene signatures
Set type: gene sets mined from supplementary tables of open-access papers
Resource: https://rummagene.com/

Labelled down (13):
- TMEM14C (transmembrane protein 14C)
- IPO4 (importin 4)
- EGR2 (early growth response 2)
- TMEM14DP (transmembrane protein 14D, pseudogene)
- CLDN3 (claudin 3)
- DNAJB14 (DnaJ heat shock protein family (Hsp40) member B14)
- TMEM14B (transmembrane protein 14B)
- HMGN1 (high mobility group nucleosome binding domain 1)
- LARS2 (leucyl-tRNA synthetase 2, mitochondrial)
- PSIP1 (PC4 and SRSF1 interacting protein 1)
- LRRC1 (leucine rich repeat containing 1)
- METAP2 (methionyl aminopeptidase 2)
- TMEM14EP (transmembrane protein 14E, pseudogene)

Gene list: PMC3145766-pone.0022856.s007.xlsx-Down-reg-overrep-bp-BINGO-Unnamed 18
Study: PMC3145766
